# actin filament binding (GO:0051015)

Organism: Saccharomyces cerevisiae
Source: YeastEnrichr library GO Molecular Function 2018
Set type: genes annotated to a Gene Ontology molecular function

Genes (27):
ABP1, ABP140, AIP1, ARC15, ARC18, ARC35, ARC40, CAP1, CAP2, COF1, CRN1, IQG1, LAS17, LSB1, LSB3, MYO2, MYO4, SAC6, SCP1, SLA2, TEF1, TEF2, TPM1, TPM2, TWF1,
VRP1, YSC84
